# autosomal recessive spinocerebellar ataxia 11

Organism: Danio rerio
Source: Alliance of Genome Resources disease annotations
Evidence codes: IEA electronic annotation

An autosomal recessive cerebellar ataxia that has material basis in homozygous mutation in the SYT14 gene on chromosome 1q32.

Associated genes (2):
- syt14a (synaptotagmin XIVa): implicated via orthology, IEA based on SYT14 (Hsa)
- syt14b (synaptotagmin XIVb): implicated via orthology, IEA based on SYT14 (Hsa)

Identifier: DOID:0080063
Synonyms: SCAR11; SYT14-RELATED CONDITION
Parent terms: is a autosomal recessive cerebellar ataxia
